Mastitis-metritis-agalactia syndrome
Homo sapiens, Enrichr library DisGeNET

Set type: genes associated with a disease
Resource: https://www.disgenet.org

Genes (13):
AAVS1, CD34, GPD2, IL1B, LCN2, MMAA, MMAB, MMUT, PIK3CA, ROS1, SP1, TBX1, TNF
